# Human papillomavirus 104 E1 protein (gene: E1)

Organism: Homo sapiens
Source: Enrichr library Virus-Host PPI P-HIPSTer 2020
Set type: human proteins that interact, or are predicted to interact, with a virus or viral protein
Resource: http://phipster.org/

Genes (26):
ATM, BRCA1, CD8A, ELAVL1, FN1, GRB2, MDM2, NPM1, SFN, SIRT1, SQSTM1, SRC, STAT1, STAT3, TARS1, TERF2, TK1, TRIM28, VCAM1, VCP, YWHAB, YWHAE, YWHAG, YWHAH, YWHAQ,
YWHAZ
